# Gastric Cardia Adenocarcinoma

Organism: Homo sapiens
Source: Harmonizome dataset DisGeNET Gene-Disease Associations
Set type: disease
Association: gene-disease associations curated from genetic association studies
Measurement: genetic association by data aggregation from genome-wide association and other genetic association studies

Genes (56):
- AKR1A1 (aldo-keto reductase family 1 member A1)
- ANXA10 (annexin A10)
- APC (APC regulator of Wnt signaling pathway)
- ARHGAP24 (Rho GTPase activating protein 24)
- BAGE (B melanoma antigen)
- BMX (BMX non-receptor tyrosine kinase)
- CACNA1S (calcium voltage-gated channel subunit alpha1 S)
- CAV1 (caveolin 1)
- CCN1 (cellular communication network factor 1)
- CXCL8 (C-X-C motif chemokine ligand 8)
- CXCR1 (C-X-C motif chemokine receptor 1)
- CXCR2 (C-X-C motif chemokine receptor 2)
- ERCC5 (ERCC excision repair 5, endonuclease)
- GADD45A (growth arrest and DNA damage inducible alpha)
- GADD45G (growth arrest and DNA damage inducible gamma)
- GORASP1 (golgi reassembly stacking protein 1)
- HLA-DOA (major histocompatibility complex, class II, DO alpha)
- HLTF (helicase like transcription factor)
- IL17A (interleukin 17A)
- JRK (Jrk helix-turn-helix protein)
- MDM2 (MDM2 proto-oncogene)
- MET (MET proto-oncogene, receptor tyrosine kinase)
- MMP2 (matrix metallopeptidase 2)
- MT-CO2 (mitochondrially encoded cytochrome c oxidase II)
- MTHFR (methylenetetrahydrofolate reductase)
- MTX1 (metaxin 1)
- MUC2 (mucin 2, oligomeric mucus/gel-forming)
- NEDD4 (NEDD4 E3 ubiquitin protein ligase)
- OGG1 (8-oxoguanine DNA glycosylase)
- PCNA (proliferating cell nuclear antigen)
- PEBP1 (phosphatidylethanolamine binding protein 1)
- PLCE1 (phospholipase C epsilon 1)
- PLCL1 (phospholipase C like 1 (inactive))
- PTGS2 (prostaglandin-endoperoxide synthase 2)
- RASSF1 (Ras association domain family member 1)
- RASSF2 (Ras association domain family member 2)
- RASSF5 (Ras association domain family member 5)
- RASSF6 (Ras association domain family member 6)
- RELA (RELA proto-oncogene, NF-kB subunit)
- SEMA3B (semaphorin 3B)
- SHMT1 (serine hydroxymethyltransferase 1)
- SI (sucrase-isomaltase)
- SMAD4 (SMAD family member 4)
- SYT1 (synaptotagmin 1)
- TGFB1 (transforming growth factor beta 1)
- TNFRSF11A (TNF receptor superfamily member 11a)
- TP53 (tumor protein p53)
- TP53BP1 (tumor protein p53 binding protein 1)
- TP73 (tumor protein p73)
- TYMS (thymidylate synthetase)
- WNK1 (WNK lysine deficient protein kinase 1)
- WWOX (WW domain containing oxidoreductase)
- WWTR1 (WW domain containing transcription regulator 1)
- XRCC1 (X-ray repair cross complementing 1)
- XRCC2 (X-ray repair cross complementing 2)
- XRCC3 (X-ray repair cross complementing 3)

Link: https://www.disgenet.org/browser/0/1/0/C1333762
